# FOXD4L3 (forkhead box D4 like 3)

Organism: Homo sapiens
Source: ChEA3 tissue library, retina
Content: genes co-expressed with the factor in samples of this tissue

Co-expressed genes (300):
SIM2, DLX5, KRTAP2-2, IBSP, CKS1BP3, RP11-241F15.7, SNX18P26, LXN, ARTN, THBS1, IQCJ-SCHIP1, SPOCK1, SLC20A1, CAV1, RARG, RP11-241F15.1, RP11-736I10.2, CALHM2, RP11-622C24.1, FOXS1, KRTAP2-4, GJD3, CMKLR2, TEKT4, PSMD4P1,
GLIS1, RP11-1281K21.1, MYOF, HTR1D, ERCC6, ADAMTSL1, NGF, SYNC, RP11-101E5.7, KCNK2, ALCAM, RP5-905H7.10, CBR3, KCTD4, FOXE1, RP11-550F7.1, LMO7, FAM20C, FN1, LMNA, CGB8, H4C12, CCDC190, SH3RF1, ITGB1,
MYO18A, RP11-756A22.7, RP11-77K12.1, RGS4, FXYD6P2, SH2D4A, ETHE1, PRR5L, AXL, ALG1L6P, MICOS10P3, DYSF, CIMAP1C, SYNJ2, IFNA8, AL928654.7, SLC9A7P1, TPM1, LAMC1, CAVIN1, HEXIM1, ASAP2, MMP2, AC234582.2, RP11-146D12.5,
DSG4, RP11-761N21.2, CHRDL1, HTATSF1P2, DUX4L28, P2RX6P, PPIAP19, TAGLN2P1, CYP2F2P, MSMP, PRR16, RP11-726G23.10, HPCAL1, BAG3, RAB43P1, KCNN4, RP11-989E6.13, RP11-101E3.5, SIX1, CHST3, DCBLD1, RP11-544O24.2, FHOD1, TM4SF1, HSPB1P1,
RP11-259G18.3, PVRIG2P, RHOJ, CSPG4P13, RASA4DP, LPCAT2, EHD2, GSTM2P1, RP11-350J20.9, CGB5, PCDHGA11, PAPSS2, ACTN4, CTD-2518G19.1, FAM114A1, TAGLN2, BANK1, RP11-5P18.10, RPS6KA2, ADAMTS12, SNRPEP4, TRIOBP, CCBE1, PRPS1, GPR39,
RPL29P30, PDCD1LG2, TAX1BP3, RP11-281P11.1, DOK1, GCNT1, SRSF9P1, NANS, RP11-119F19.4, COL13A1, MEMO1P1, TGFB1I1, CBR1, GAS2L1, DENND10P1, RBM48P1, TRAM2, CCDC9B, PLAC1, ITGA3, GAS6, LL0XNC01-116E7.4, KRT79, CCDC80, AC096582.9,
ISCA1P1, CCDC192, TUFT1, TCAF2P1, RP11-261C10.7, DADB-127H9.10, MTMR11, TBC1D2, TMOD3, RAB27B, PRSS23, SHOX2, S100A16, NKX3-2, TOR4A, AHRR, LCN1, AKR1B10, EMP3, HSF2BP, TLR4, HIGD1AP3, ARL14, ANXA2, BGLAP,
PDLIM7, ACTB, UGDH, MSRB3, CCDC54, RP11-100G15.7, ZNRF2P1, MAP7D3, NMT2, NDST1, VCAN, DAMA-236L13.20, HSD17B1P1, DAB2, AC003006.7, HRCT1, XKRX, NAV1, NRP1, CAPN2, CTB-60B18.15, MAP7D1, NR2F2, TLN1, CBLN3,
MEGF6, FAM86DP, CLIC4P1, STC2, TNFRSF11A, PTPN22, PML, PCED1B, TMEM256-PLSCR3, SPATC1L, RP11-497J7.2, BCRP6, TPM2, CDC42EP3, ADAM21, ATP10D, RIN1, NCF2, MTX1LP, PYROXD2, AC068533.7, ERLIN1, FLOT1, KLF2, CCN1,
KRT86, TMEM171, CCL3P1, CTB-60B18.6, BAX, AFAP1, RP11-740N7.4, STEAP3, RSU1, CSF1, GGN, LOXL2, PLCB3, WDR1, CHST4, FHL2, ANTXR2, RP11-7F17.1, ATP8B2, RUNX2, TRIM8, POGLUT3, FAM167A, AC092718.1, ID3,
SERPINB12, SVIL2P, UBE2MP1, LCE1B, ITGB5, NUTF2P2, EPHA2, ADRA1B, MAP3K14, BP-21264C1.1, FTH1P15, RP11-407N17.3, AKR1C3, OLFM5P, ABC13-48559800H2.1, LOC440461, TBC1D3K, GNG12, KLHL5, FGF20, PTTG1IP, VEGFC, SLC22A1, RP11-130L8.3, CTXN1,
MLPH, ATP8B1, RP11-1042B17.2, FHL3, WNT5B, OPN3, TNFRSF10D, AC138035.3, KCNIP3, MYLK2, MYH9, VCL, CSRP1, PMS2P10, TICAM2, SHC3, OR4A1P, SFRP1, RP11-420L9.2, CTD-2583A14.9, SLC25A6P1, CLCF1, AC129492.1, FOXD1, SH3BP4
